# PCI15A

Organism: Homo sapiens
Source: Harmonizome dataset DepMap CRISPR Gene Dependency
Set type: cell line
Association: gene-cell line associations by sensitivity of cell line to gene knockdown
Measurement: relative cell proliferation

Hypopharynx Squamous Cell Carcinoma cell line (Cancer Dependency Map)

Genes (564):
TENT5D, ZCCHC14, HSPH1, CSN1S1, TBPL1, SLC9C1, ARL6, PHF11, BBS10, CTDSPL, KCTD3, HCRTR2, FOCAD, ADHFE1, TFCP2L1, GCSAM, METTL9, TSPAN15, STAT1, APOC4, DAGLA, BMAL1, DUS2, MAPK10, MYOZ2,
GLIPR1, COXFA4L3, CFAP61, LRRC19, ARMC12, PDE1B, CABCOCO1, P4HA1, LRRC49, CNGA3, SMAD2, ARL6IP1, PERP, C11orf58, LMOD2, NUDT6, SKIC3, SGK3, DBI, IL12B, IFNW1, ZNF2, IFIT5, CD180, ANK3,
QSOX2, NPPA, DNAI7, DNAJB14, RNF183, BEX1, MITD1, TECPR1, IL37, CFAP70, LRCH2, ANP32B, RXYLT1, ANKEF1, CST1, TEX55, GZF1, KPNA5, CD63, TMEM14B, NTAQ1, TMEM68, TMEM138, ENTHD1, SAMTOR,
PLXDC2, ERICH6B, IL36G, GNAI1, CAPRIN2, GJB1, CST5, LCN15, PKHD1, KRT6A, KRT84, TMPRSS11D, HAS2, CLEC9A, DEFB123, ITPRID2, ZNF80, CERS1, AHI1, C1QB, GLYATL1, IRGM, A1CF, ZNF700, GCLM,
BAG6, PSD3, TRIM13, SKIC2, PJVK, GLP1R, AOPEP, RASSF8, ELSPBP1, ODAPH, PGAP1, RBP3, CEP162, OTOA, LATS1, FBXO40, CELA1, MARF1, DEFB119, NLGN3, EDDM3A, TRAP1, HSF2, LIN28A, LRIT1,
ZNF28, PDE6H, AASDH, CFAP221, VSTM2A, IL36B, SKAP2, BROX, LCNL1, LIPA, RHCE, MEP1A, ACOXL, NEMP1, PTPN12, RBM12B, ITIH1, RBM7, ZNF239, NBR1, MX1, C22orf15, CC2D2A, ANKRD46, PROK2,
MYO1A, WNT5A, TBC1D31, SUMF2, ATAD2, ANTXRL, SNURF, KCNIP3, SLC35A5, HACD4, ATF2, FA2H, CRLF3, GMFB, SMCO2, NAALADL1, ZBTB3, ZDHHC15, MUSTN1, CDH5, NOMO2, UPF3B, ARL15, CATSPERH, CFAP45,
SLC22A7, AZI2, SAMD13, ABCG2, JCHAIN, BDKRB1, ANXA13, MS4A6A, UBE2D4, TEX13B, FGF17, LRRC55, STYXL1, CCDC7, CPM, DEFB115, NUDT14, PITPNM1, TGFBRAP1, TSSK1B, ALG10, CTNNA3, LIN9, HEPACAM2, GREB1L,
ZNF19, GRM1, UMOD, KITLG, MEIOC, FLNB, ZNF70, PDYN, SLC39A8, RPA4, DMTF1, AMPD2, C10orf71, TAFA4, ANO1, TIAL1, CALML4, AMIGO1, ESCO1, ERCC6, PPM1H, POU3F3, ZNF713, EOGT, ZBTB12,
ZNF35, FUBP1, ZNF814, FAR2, PEX11B, LARP4, MPEG1, TMEM74B, SFT2D2, ZNF528, NUPR2, CHGA, ZBTB39, MEDAG, FGD2, SPICE1, PTH, PPP2R5C, PRG2, GAL3ST1, BMAL2, RIT1, ANKRD26, REXO5, RTKN2,
OMG, C3orf52, RNLS, RNASE13, LARP7, CACNG2, IPO8, HRH4, HACD3, ASB8, CDC14A, TMEM244, ZNF32, MEPE, CCDC138, TBATA, ACOD1, AMIGO3, PRSS50, PYGO1, ZNF554, HSPA13, PNPLA1, ANKRD30A, GUCA1C,
TMC7, ARL14EPL, CENPQ, REEP3, GPA33, IFI16, GPR19, ACSM3, SEC14L1, PHF1, IFI44L, WNT1, MYO1B, THEM4, AKAP9, ZNF165, EXTL2, RAB5C, DEFB121, TBC1D16, RPGRIP1L, ELAVL1, PLA2G12B, DCP2, CFAP126,
AP3M1, TAMALIN, TMEM216, PJA2, PQBP1, AKAP4, RFWD3, MS4A15, BEX4, HCK, REPS1, TMEM59L, SLAMF1, NMS, TMEM26, VPS26A, RFX8, TMEM171, CRISP1, CASQ1, ZNF514, TCP11, OTULINL, RAB9B, KDELR1,
TNP2, USP1, REM1, ADAMTS3, SCN5A, TP53, PLEKHO1, RHBDD3, GCM1, PSME3IP1, DUSP29, NEK3, TMPRSS11B, PPP1R36, IFIT1, CCDC181, CBLB, KCNIP4, NKTR, TMPRSS11A, IL23A, ROBO1, COLGALT2, DNAJC19, NWD2,
ESYT1, DNAJB2, ROS1, DENND10, SCGB1D1, CSRP2, LOX, RET, ZP3, ARID5A, COL5A1, PRRG1, ICA1L, OTUD5, FAM216A, SELE, RPS27L, TMTC1, PCDHA6, PLSCR3, PIERCE2, HMGN4, KRTAP13-3, HK1, GGT5,
TMEM176B, FANCD2, SLC26A9, LTF, SLC38A9, PPP1R37, TRMT11, PLEKHB2, IDNK, LIN54, TRAF3, TRIP13, KCNH5, SLC15A2, ECRG4, DOK4, MPRIP, RTCA, EGFR, TRIP4, LPGAT1, SLAMF8, PPP1R1A, CLEC12A, ZBTB41,
ANAPC16, FANCI, CSTL1, ADCY5, TRMT13, ABTB2, INHBE, CCDC183, ZC3H12B, NEK2, CLCA4, VDAC3, ADD2, PRR9, ANKRD13D, LRTM1, EVL, GLRX2, C20orf202, NIT2, ZNF326, PTGES3, IL36A, TEX9, DEFB116,
CHAC2, SLC25A5, PGC, LEMD2, AMOTL1, TSACC, MICAL3, AIF1, TMEM185B, RPS6KA6, CD84, MEIG1, CPT1C, FGFBP1, CD96, RAB3GAP1, SLC26A7, SNRPA, TSPAN11, PANK3, CARD9, CST11, FBLN7, EPB41L5, SPOCK2,
ACYP2, CFHR2, CHCHD3, KRTAP4-9, YIPF4, SULT1C2, PDCL2, ZNF511, PAQR4, PTAFR, IMMT, CPSF7, ZNF90, RIIAD1, MYH2, CHCHD7, LRIT2, LPAR3, TYSND1, MAP4K4, RPS6KB2, SCML1, CCDC179, RNF13, LMBR1L,
GAPDHS, PUS7, KRT71, CCDC93, MS4A13, SCRN3, CSRP3, FRS3, MACROH2A2, RALGPS1, PHF10, NAA60, TCTN1, NSUN7, AKAP11, IFT38, VPS37C, ASNS, SEZ6, ARHGAP35, THAP5, EPB41L1, NRDC, DDX4, PIGH,
UNC5B, ILDR2, KIF5A, PMAIP1, PALD1, PEX3, GCNA, ODF1, ARK2N, BAIAP2, GTSF1, ETV3L, NKD1, TDG, TNFAIP1, DCPH1, HOXC6, OCIAD1, DEFB1, PILRB, MORC4, BTBD9, ERBIN, PPP3R2, LONRF2,
CBLL1, TARBP2, DAZL, FOXA3, USP27X, CABLES1, SLC4A4, USF3, SPRYD3, APOOL, ATAD5, ANKRA2, CSRNP3, CXCL11, IL36RN, IL18RAP, SYNPO2L, INSRR, GPR61, KIF15, TMT1B, SGCZ, PCMTD2, CHST5, RASSF4,
TIFA, IFNB1, GRAMD1C, MTF2, CCR3, PAQR8, PHPT1, ADGRL4, ZNF740, PSG3, DIAPH3, DUSP14, MSH6, ASAH1

Link: https://depmap.org/portal/cell_line/ACH-002294
